GO term: regulation of skeletal muscle tissue development
Species: Mus musculus
Database: Gene Ontology annotations
Description: Any process that modulates the frequency, rate or extent of skeletal muscle tissue development.
Identifier: GO:0048641
Parent terms: is a regulation of striated muscle tissue development
Regulates: regulates skeletal muscle tissue development
Child terms with annotated genes: negative regulation of skeletal muscle tissue development (7); positive regulation of skeletal muscle tissue development (22)
Aspect: biological process
Evidence codes: IEA electronic annotation; IMP mutant phenotype; ISO sequence orthology

Genes annotated directly (3):
- Megf10 (multiple EGF-like-domains 10): involved in, IEA; ISO
- Tcf7l2 (transcription factor 7 like 2, T cell specific, HMG box): acts upstream of or within, IMP (regulates skeletal muscle tissue development) PMID:21177349
- Wnt10b (WNT family member 10B): acts upstream of or within, IMP PMID:15673614

Further genes annotated to more specific terms (28):
Rps6kb1, Adrb2, Actn3, Myf6, Nras, Cdon, Myog, Tgfb1, Dll1, Tsc22d3, Usp19, Mtm1, Igf2, Usp2, Wnt3a, Myf5, Hmgcr, Shh, Prkaa1, Bcl2, Mir214, Shox2, Lmod3, Ybx3, Mef2c,
Twist1, Myod1, Ctnnb1
